Compound: PD230277
Species: Homo sapiens
Database: Probes & Drugs

Targets (12):
- KMT2A (lysine methyltransferase 2A): biochemical pActivity 4.47
- MAPK1 (mitogen-activated protein kinase 1): biochemical pActivity 4.4
- PHKA2 (phosphorylase kinase regulatory subunit alpha 2): biochemical pActivity 4.45
- ALOX15 (arachidonate 15-lipoxygenase): biochemical pActivity 4.5
- L3MBTL1 (L3MBTL histone methyl-lysine binding protein 1): biochemical pActivity 4.7
- HSD17B10 (hydroxysteroid 17-beta dehydrogenase 10): biochemical pActivity 4.5
- HSF1 (heat shock transcription factor 1): cellular pActivity 5.35
- POLB (DNA polymerase beta): biochemical pActivity 4.7
- PVDQ: biochemical pActivity 5.46
- MEN1 (menin 1): biochemical pActivity 4.47
- MAPT (microtubule associated protein tau): biochemical pActivity 4.82
- LEF: biochemical pActivity 4.9
